# Ino80 (INO80 complex subunit) (part 1 of 2)

Organism: Mus musculus
Source: TFLink, small- and large-scale evidence

Targets (6876):
1500011B03Rik, 1600014C23Rik, 1700001O22Rik, 1700013G24Rik, 1810010H24Rik, 1810049J17Rik, 2010109A12Rik, 2210016L21Rik, 2310009B15Rik, 2310022A10Rik, 2410002F23Rik, 2700049A03Rik, 2810408A11Rik, 3110070M22Rik, 4833439L19Rik, 4930404H24Rik, 4930408O17Rik, 4930444P10Rik, 4930447C04Rik, 4930519P11Rik, 4930524J08Rik, 4930558K02Rik, 4931422A03Rik, 4933406P04Rik, 4933408J17Rik,
4933424G06Rik, 4933428G20Rik, 6430550D23Rik, 6820408C15Rik, 8030474K03Rik, 9030612E09Rik, 9030624G23Rik, 9130213A22Rik, 9430015G10Rik, 9530068E07Rik, A130057D12Rik, A230052G05Rik, A330017A19Rik, A530084C06Rik, A930002H24Rik, A930033H14Rik, Aacs, Aagab, Aak1, Aamdc, Aars2, Aarsd1, Aasdh, Aatf, Aatk,
Abat, Abca1, Abca17, Abca2, Abca3, Abca4, Abca5, Abcb4, Abcb9, Abcc1, Abcc10, Abcc4, Abcc5, Abcc8, Abcd3, Abcf1, Abcf2, Abcg1, Abcg2, Abcg4, Abhd10, Abhd15, Abhd16a, Abhd17a, Abhd17c,
Abhd2, Abhd5, Abhd8, Abitram, Abl1, Abl2, Ablim1, Ablim2, Ablim3, Abr, Abraxas2, Abtb1, Acaa2, Acaca, Acacb, Acad10, Acad11, Acad12, Acad9, Acadl, Acadm, Acads, Acadsb, Acan, Acap3,
Acat1, Acat2, Acbd3, Acbd4, Acbd5, Acd, Acer2, Ache, Acin1, Acot13, Acot7, Acox1, Acp5, Acp7, Acsl3, Acsl4, Acsl6, Acss1, Acss2, Actb, Actg1, Actl6a, Actl6b, Actn1, Actn2,
Actn3, Actn4, Actr10, Actr1b, Actr2, Actr3, Actr3b, Acvr1, Acvr1c, Acvr2b, Acyp1, Adad1, Adam11, Adam15, Adam17, Adam22, Adam23, Adamts1, Adamts10, Adamts14, Adamts19, Adamts20, Adamts3, Adamts7, Adamts9,
Adamtsl3, Adamtsl4, Adamtsl5, Adar, Adarb1, Adarb2, Adck2, Adck5, Adcy3, Adcy5, Adcy8, Adcy9, Adcyap1r1, Add1, Add3, Adgra1, Adgra3, Adgrb1, Adgrb2, Adgrb3, Adgrg2, Adgrg6, Adgrl1, Adgrl3, Adh5,
Adh7, Adi1, Adipor1, Adipor2, Adnp, Adora1, Adora2b, Adpgk, Adprh, Adprs, Adra1b, Adra1d, Adrb1, Adrb2, Adrm1, Adsl, Aebp1, Aebp2, Aen, Afap1, Afap1l1, Afdn, Aff1, Aff2, Aff4,
Afg1l, Afg2a, Agap1, Agbl3, Agbl4, Agbl5, Agfg1, Agk, Agl, Ago1, Ago2, Ago3, Ago4, Agpat2, Agpat3, Agps, Agrn, Agrp, Agtpbp1, Agtrap, Ahcyl1, Ahcyl2, Ahdc1, Ahi1, Ahnak,
Ahsa2, Aida, Aifm2, Aifm3, Aig1, Aimp1, Aip, AK157302, Ak2, Ak3, Ak4, Ak6, Ak9, Akain1, Akap1, Akap10, Akap11, Akap13, Akap14, Akap17b, Akap5, Akap7, Akap9, Akip1, Akirin2,
Akt1, Akt1s1, Akt2, Akt3, Alad, Alas1, Alcam, Aldh18a1, Aldh1a2, Aldh1a3, Aldh4a1, Aldh7a1, Aldh9a1, Aldoa, Alg1, Alg10, Alg11, Alg12, Alg2, Alg5, Alg6, Alg9, Alk, Alkbh2, Alkbh5,
Alkbh7, Alox5, Alpk3, Alpl, Als2, Als2cl, Alyref, Amacr, Amdhd2, Amer2, Amigo1, Amotl1, Amotl2, Amz1, Amz2, Anapc11, Anapc13, Anapc15, Anapc16, Anapc2, Anapc4, Anapc5, Angel1, Angel2, Ank,
Ank1, Ank2, Ankhd1, Ankib1, Ankle2, Ankmy2, Ankra2, Ankrd12, Ankrd13b, Ankrd13c, Ankrd13d, Ankrd16, Ankrd17, Ankrd24, Ankrd28, Ankrd29, Ankrd34b, Ankrd37, Ankrd39, Ankrd40, Ankrd42, Ankrd44, Ankrd46, Ankrd50, Ankrd52,
Ankrd6, Ankrd9, Anks1, Anks1b, Anks3, Anks6, Ankzf1, Anln, Ano1, Ano10, Ano4, Ano6, Ano7, Anp32a, Anp32e, Anpep, Anxa11, Anxa6, Ap1ar, Ap1b1, Ap1g1, Ap1s2, Ap2a1, Ap2a2, Ap2b1,
Ap2m1, Ap3b1, Ap3d1, Ap3m1, Ap4b1, Ap5b1, Ap5m1, Ap5z1, Apaf1, Apbb1, Apc, Apc2, Apcdd1, Apeh, Apex1, Aph1b, Aplp2, App, Appl2, Aqp11, Aqp3, Aqp5, Arap1, Arap2, Arc,
Arcn1, Areg, Arf1, Arf2, Arf3, Arf4, Arf5, Arfgap2, Arfgap3, Arfgef1, Arfgef2, Arfgef3, Arfip1, Arfrp1, Arhgap20, Arhgap21, Arhgap22, Arhgap26, Arhgap29, Arhgap31, Arhgap33, Arhgap35, Arhgap39, Arhgap4, Arhgap42,
Arhgap44, Arhgdia, Arhgdig, Arhgef1, Arhgef10, Arhgef10l, Arhgef11, Arhgef12, Arhgef15, Arhgef16, Arhgef18, Arhgef2, Arhgef25, Arhgef26, Arhgef28, Arhgef37, Arhgef39, Arhgef4, Arhgef40, Arhgef6, Arhgef7, Arid1a, Arid1b, Arid2, Arid3a,
Arid3b, Arid3c, Arid4a, Arid5a, Arih1, Ark2c, Arl1, Arl14ep, Arl16, Arl2bp, Arl3, Arl4a, Arl4c, Arl5b, Arl6, Arl6ip6, Arl8a, Armc10, Armc2, Armc6, Armc8, Armcx4, Armh1, Armh3, Arnt,
Arnt2, Arpc1b, Arpc2, Arpc4, Arpc5, Arpp19, Arpp21, Arrb1, Arrb2, Arrdc1, Arrdc3, Artn, Arv1, Arvcf, Arxes1, Arxes2, Asah1, Asap1, Asb13, Asb3, Asb7, Ascc1, Ascl1, Ascl4, Ash1l,
Ash2l, Asic1, Asic2, Asl, Asns, Asnsd1, Asphd1, Asphd2, Aspscr1, Asrgl1, Ass1, Asxl2, Asxl3, Atad1, Atad2, Atad3a, Ate1, Atf1, Atf5, Atg10, Atg101, Atg13, Atg16l2, Atg2b, Atg3,
Atg4b, Atg4c, Atg9a, Atic, Atl1, Atl3, Atmin, Atn1, Atoh7, Atosa, Atosb, Atp11a, Atp11c, Atp12a, Atp13a2, Atp13a3, Atp1a1, Atp1a3, Atp1b1, Atp2a2, Atp2a3, Atp2b1, Atp2b2, Atp2c1, Atp2c2,
Atp5f1b, Atp5f1c, Atp5f1d, Atp5f1e, Atp5mc2, Atp5mj, Atp5pb, Atp5pd, Atp5pf, Atp5po, Atp6v0a1, Atp6v0a2, Atp6v0b, Atp6v0c, Atp6v0d1, Atp6v1a, Atp6v1b2, Atp6v1c1, Atp6v1g1, Atp6v1g2, Atp7b, Atp8a1, Atp8a2, Atp8b2, Atp8b3,
Atp9a, Atpaf1, Atpaf2, Atpsckmt, Atraid, Atrn, Atrx, Atxn1l, Atxn2, Atxn2l, Atxn3, Atxn7l1, Atxn7l2, Atxn7l3, Atxn7l3b, Auh, Aunip, Auts2, AW554918, Axin1, Axin2, AY074887, Azi2, Azin1, Azin2,
B230104I21Rik, B3galt1, B3galt6, B3gat1, B3gat2, B3gat3, B3gnt7, B3gnt8, B4galnt1, B4galnt3, B4galnt4, B4galt2, B4galt3, B4galt4, B4galt5, B4galt7, B4gat1, B930094E09Rik, Bacc1, Bace2, Bach1, Bach2, Bad, Bag2, Bag4,
Bag5, Bag6, Bahcc1, Baiap2, Baiap2l2, Baiap3, Banf1, Banp, Barhl1, Barhl2, Basp1, Batf2, Batf3, Baz1a, Baz2b, Bbc3, Bbip1, Bbof1, Bbs12, Bbs7, BC034090, BC049762, BC106179, Bcam, Bcan,
Bcap29, Bcar1, Bcar3, Bcas2, Bcat1, Bcat2, Bckdhb, Bcl11a, Bcl11b, Bcl2, Bcl2l1, Bcl2l11, Bcl2l13, Bcl3, Bcl6, Bcl7b, Bcl7c, Bcl9, Bcl9l, Bclaf3, Bcor, Bcorl1, Bcr, Bcs1l, Bdnf,
Bdp1, Begain, Bend4, Bend5, Bend6, Bend7, Bex3, Bfar, Bfsp1, Bhlhb9, Bhlhe41, Bhmt2, Bicc1, Bicd1, Bicd2, Bik, Birc2, Birc5, Birc6, Blcap, Blm, Blmh, Bloc1s1, Bloc1s2, Bloc1s3,
Bloc1s5, Bloc1s6, Bltp1, Bltp3a, Bltp3b, Bmal2, Bmf, Bmi1, Bmp1, Bmp7, Bmp8b, Bmper, Bmpr1a, Bmpr1b, Bmpr2, Bnc1, Bnc2, Bnip3, Bod1, Bok, Bola1, Bola3, Boll, Bop1, Bora,
Bphl, Bpnt1, Bptf, Braf, Brap, Brca2, Brcc3, Brd10, Brd2, Brd3, Brd8, Brd9, Brdt, Bri3bp, Brinp2, Brox, Brpf1, Brpf3, Brsk1, Brwd1, Bscl2, Bsdc1, Bsg, Bsn, Bsnd,
Bspry, Btbd1, Btbd10, Btbd18, Btbd19, Btbd2, Btf3, Btf3l4, Btg2, Btg3, Bud23, Bud31, Bzw1, C1galt1c1, C1ql1, C1ql4, C1qtnf4, C2, C2cd2l, C730034F03Rik, C8g, Ca10, Ca11, Ca13, Ca2,
Ca4, Ca7, Ca8, Cab39l, Cabp7, Cacfd1, Cacna1a, Cacna1b, Cacna1c, Cacna1d, Cacna1e, Cacna1g, Cacna1h, Cacna1i, Cacna2d1, Cacna2d3, Cacnb1, Cacnb2, Cacnb4, Cacng2, Cacng5, Cacng7, Cacng8, Cad, Cadm1,
Cadm2, Cadm3, Cadm4, Calb1, Calb2, Calm1, Calm2, Calm3, Camk1, Camk1d, Camk2d, Camk2n1, Camk2n2, Camkk1, Camkmt, Camkv, Camsap1, Camsap2, Camta1, Camta2, Cand1, Cant1, Canx, Capn10, Capn15,
Capn2, Capns1, Caprin1, Caprin2, Capza1, Capzb, Card10, Carhsp1, Carinh, Carmil1, Carmil3, Casc3, Casd1, Cask, Caskin1, Casp2, Casp3, Casp7, Casp8ap2, Casp9, Cast, Castor1, Castor2, Casz1, Catsper2,
Cav2, Cbarp, Cbfa2t2, Cbfa2t3, Cbfb, Cblb, Cblc, Cbln1, Cbln2, Cbln3, Cbx2, Cbx6, Cbx7, Cbx8, Cc2d1b, Ccbe1, Ccdc106, Ccdc107, Ccdc120, Ccdc122, Ccdc124, Ccdc126, Ccdc127, Ccdc134, Ccdc136,
Ccdc137, Ccdc14, Ccdc146, Ccdc149, Ccdc157, Ccdc158, Ccdc162, Ccdc171, Ccdc184, Ccdc34, Ccdc40, Ccdc43, Ccdc47, Ccdc50, Ccdc59, Ccdc6, Ccdc61, Ccdc62, Ccdc66, Ccdc69, Ccdc71, Ccdc73, Ccdc74a, Ccdc82, Ccdc85b,
Ccdc88a, Ccdc89, Ccdc9, Ccdc91, Ccdc92, Ccdc92b, Cchcr1, Ccl25, Ccm2, Ccn2, Ccna1, Ccna2, Ccnb1, Ccnb2, Ccnd1, Ccnd3, Ccne1, Ccne2, Ccnf, Ccng2, Ccnh, Ccnj, Ccnjl, Ccnl1, Ccnl2,
Ccno, Ccnq, Ccnt2, Ccnyl1, Ccpg1, Ccsap, Ccser1, Cct5, Cct7, Cct8, Ccz1, Cd151, Cd164, Cd164l2, Cd24a, Cd276, Cd2ap, Cd320, Cd47, Cd55, Cd83, Cdan1, Cdc14a, Cdc14b, Cdc16,
Cdc20, Cdc20b, Cdc25a, Cdc34, Cdc37, Cdc37l1, Cdc40, Cdc42bpa, Cdc42bpb, Cdc42bpg, Cdc42ep1, Cdc42ep3, Cdc42se1, Cdc42se2, Cdc7, Cdc73, Cdca2, Cdca4, Cdca7, Cdca7l, Cdcp1, Cdh1, Cdh11, Cdh2, Cdh23,
Cdh24, Cdip1, Cdk11b, Cdk12, Cdk14, Cdk2, Cdk2ap1, Cdk2ap2, Cdk4, Cdk5r2, Cdk5rap2, Cdk6, Cdk8, Cdk9, Cdkl1, Cdkl2, Cdkl3, Cdkn1b, Cdkn2a, Cdkn2c, Cdkn2d, Cdo1, Cdr2, Cds2, Cdt1,
Cdv3, Cdyl2, Cebpd, Cebpg, Cebpzos, Cecr2, Celf1, Celf2, Celf4, Celf5, Celf6, Celsr1, Celsr2, Celsr3, Cemip, Cemip2, Cenpa, Cenpb, Cenpf, Cenpi, Cenpn, Cenpp, Cenps, Cenpv, Cep104,
Cep112, Cep120, Cep126, Cep152, Cep164, Cep19, Cep192, Cep250, Cep295, Cep350, Cep41, Cep57, Cep57l1, Cep63, Cep70, Cep72, Cep76, Cep78, Cep83, Cep85, Cep95, Cept1, Cers2, Cers5, Cers6,
Cetn4, Cfap100, Cfap184, Cfap206, Cfap20dc, Cfap210, Cfap298, Cfap299, Cfap410, Cfap69, Cfap77, Cfap97, Cftr, Cgas, Cggbp1, Cgn, Cgnl1, Cgref1, Chadl, Chaf1a, Chaf1b, Chchd1, Chchd4, Chchd7, Chd1l,
Chd2, Chd3, Chd4, Chd6, Chd7, Chd8, Chd9, Chdh, Chfr, Chic2, Chka, Chkb, Chmp1a, Chmp3, Chmp4b, Chmp5, Chmp6, Chn1, Chp1, Chpf, Chpf2, Chpt1, Chrd, Chrdl1, Chrdl2,
Chrm3, Chrna3, Chrna4, Chrna9, Chst15, Chst2, Chst5, Chst8, Chst9, Chsy1, Chtf8, Chtop, Chuk, Ciao1, Ciapin1, Ciart, Cib1, Cib2, Cibar1, Cibar2, Cic, Cilk1, Cimap3, Cinp, Cip2a,
Cipc, Cirbp, Cisd2, Cisd3, Cited1, Cited2, Ciz1, Ckap5, Cklf, Clba1, Clcc1, Clcn2, Clcn3, Clcn4, Clcn5, Clcn6, Cldn11, Cldn12, Cldn23, Cldn34c1, Cldn7, Cldnd1, Clec2l, Clgn, Clint1,
Clip1, Clk2, Clk3, Clk4, Clmp, Cln5, Clptm1, Clstn1, Clstn2, Cltc, Cluh, Clybl, Cmas, Cmc2, Cmc4, Cmip, Cmpk1, Cmtm6, Cmtr1, Cnbd2, Cndp2, Cnep1r1, Cnih2, Cnih3, Cnih4,
Cnksr2, Cnn2, Cnn3, Cnnm1, Cnnm3, Cnnm4, Cnot3, Cnot4, Cnot6, Cnot6l, Cnot7, Cnot8, Cnp, Cnppd1, Cnpy3, Cnr1, Cnst, Cntln, Cntn2, Cntn5, Cntnap2, Cntrl, Coa5, Coa8, Cobl,
Cobll1, Coch, Cog2, Cog6, Cog8, Col12a1, Col13a1, Col16a1, Col18a1, Col19a1, Col1a2, Col2a1, Col4a1, Col4a2, Col6a2, Col6a3, Col8a2, Col9a3, Colec12, Commd10, Commd3, Commd7, Comp, Comt, Comtd1,
Cop1, Copg2, Coprs, Cops6, Cops7a, Cops7b, Cops8, Cops9, Copz2, Coq10b, Coq2, Coq5, Coq8a, Coq9, Coro1a, Coro2a, Coro2b, Coro6, Cox15, Cox18, Cox20, Cox4i1, Cox5b, Cox5b-ps, Cox6a1,
Cox6c, Coxfa4, Cpe, Cpeb3, Cplane1, Cplx1, Cpm, Cpne1, Cpne2, Cpne5, Cpne8, Cpne9, Cpsf1, Cpsf2, Cpsf3, Cpsf4, Cpt1a, Cpt2, Cptp, Cpxm1, Cpxm2, Cpz, Crabp1, Crabp2, Cracd,
Cracdl, Cracr2b, Cramp1, Crat, Crb2, Creb1, Creb3, Crebrf, Crebzf, Creld1, Creld2, Crem, Crhr1, Crhr2, Crim1, Crip2, Cript, Crk, Crkl, Crlf2, Crlf3, Crls1, Crmp1, Crocc, Crot,
Crtac1, Crtc1, Cry1, Cry2, Crybg1, Crybg2, Cryl1, Crym, Cryz, Cryzl1, Cse1l, Csf3r, Csgalnact1, Csgalnact2, Csmd1, Csnk1a1, Csnk1d, Csnk1e, Csnk1g2, Csnk2b, Cspg5, Cspp1, Csrnp2, Csrp1, Csrp2,
Cst3, Cstf2, Cstf3, Ctbp1, Ctbp2, Ctcf, Ctdnep1, Ctdsp1, Ctdspl, Ctdspl2, Cthrc1, Ctnna1, Ctnna2, Ctnna3, Ctnnb1, Ctnnd1, Ctnnd2, Ctps1, Ctps2, Ctsd, Ctsz, Cttn, Cttnbp2, Cttnbp2nl, Ctu2,
Ctxnd1, Cul1, Cul2, Cul3, Cul4a, Cul4b, Cul5, Cul7, Cul9, Cuta, Cutc, Cux1, Cux2, Cwc22, Cwh43, Cxcl12, Cxxc4, Cyb561, Cyb5d2, Cyb5r4, Cyb5rl, Cybrd1, Cyc1, Cycs, Cyfip1,
Cyfip2, Cyhr1, Cyp1a1, Cyp1b1, Cyp20a1, Cyp24a1, Cyp26a1, Cyp2ab1, Cyp2d22, Cyp2r1, Cyp39a1, Cyp46a1, Cyp51, Cyren, Cyria, Cyrib, Cys1, Cyth1, Cyth2, D130043K22Rik, D16Ertd472e, D17H6S53E, D330020A13Rik, D3Ertd751e, D430019H16Rik,
D430041D05Rik, D630045J12Rik, D930020B18Rik, D930048N14Rik, Dab1, Dab2ip, Dach2, Dact1, Dagla, Daglb, Dap, Dap3, Dapk1, Dapk2, Daxx, Dazap1, Dazl, Dbf4, Dbn1, Dbndd1, Dbndd2, Dbnl, Dbp, Dbr1, Dcaf10,
Dcaf13, Dcaf15, Dcaf5, Dcaf6, Dcaf8, Dcbld1, Dcdc2a, Dchs1, Dchs2, Dclk2, Dclre1a, Dclre1b, Dcp1b, Dcp2, Dcph1, Dctd, Dctn1, Dctn4, Dcun1d1, Dcun1d3, Dcun1d4, Dcxr, Dda1, Ddhd1, Ddhd2,
Ddit3, Ddit4l, Ddn, Ddr1, Ddrgk1, Ddx18, Ddx19a, Ddx20, Ddx24, Ddx25, Ddx27, Ddx31, Ddx39a, Ddx39b, Ddx4, Ddx42, Ddx50, Ddx51, Ddx54, Ddx55, Ddx6, Deaf1, Decr1, Dedd, Defb18,
Degs1, Dek, Dennd10, Dennd1a, Dennd1b, Dennd3, Dennd4b, Dennd5a, Dennd5b, Dennd6a, Dennd6b, Denr, Depdc1b, Depdc5, Derl2, Derl3, Derpc, Desi1, Desi2, Det1, Deup1, Dffb, Dgat1, Dgat2, Dgcr2,
Dgcr6, Dgcr8, Dgka, Dgkd, Dgkg, Dgkh, Dgki, Dgkz, Dhcr24, Dhdh, Dhps, Dhrs1, Dhrs11, Dhrs13, Dhrs3, Dhrs4, Dhx15, Dhx16, Dhx29, Dhx30, Dhx32, Dhx33, Dhx35, Dhx40, Diablo,
Diaph1, Diaph3, Dicer1, Dido1, Dimt1, Dip2a, Dip2c, Dipk1a, Dipk1b, Dipk1c, Dipk2a, Diras1, Dis3l, Dis3l2, Disc1, Disp1, Disp3, Dixdc1, Dlc1, Dlg1, Dlg3, Dlg4, Dlg5, Dlgap3, Dlgap4,
Dlk1, Dlk2, Dll1, Dll3, Dlst, Dlx1, Dlx2, Dlx6, Dmac2l, Dmbx1, Dmc1, Dmd, Dmgdh, Dmrta2, Dmrtb1, Dmtn, Dmwd, Dmxl1, Dna2, Dnaaf1, Dnaaf10, Dnaaf19, Dnaaf5, Dnah10, Dnai1,
Dnai2, Dnai4, Dnaja1, Dnaja2, Dnaja3, Dnaja4, Dnajb1, Dnajb14, Dnajb2, Dnajb3, Dnajb4, Dnajb5, Dnajc1, Dnajc11, Dnajc13, Dnajc19, Dnajc2, Dnajc21, Dnajc27, Dnajc30, Dnajc5, Dnajc6, Dnajc8, Dnal1, Dnal4,
Dnase2a, Dnm2, Dnmt1, Dnmt3a, Dnmt3b, Dnpep, Dnph1, Dnttip2, Doc2a, Doc2b, Dock1, Dock10, Dock11, Dock3, Dock4, Dock5, Dock6, Dock7, Dock8, Dock9, Dok5, Dok7, Dolk, Donson, Dot1l,
Dpf1, Dpm1, Dpp10, Dpp6, Dpp8, Dpy19l3, Dpy19l4, Dpy30, Dpyd, Dpysl2, Dpysl5, Dr1, Dram1, Dram2, Drap1, Draxin, Drc10, Drc3, Drd1, Drd2, Drd5, Drg1, Drgx, Drosha, Drp2,
Dscam, Dsel, Dsg2, Dsp, Dst, Dstn, Dstyk, Dtd2, Dtwd1, Dtwd2, Dtx1, Dtx2, Dtx3, Dus1l, Dus2, Dusp1, Dusp10, Dusp12, Dusp14, Dusp15, Dusp16, Dusp22, Dusp26, Dusp3, Dusp7,
Dusp8, Dut, Dvl1, Dvl3, Dxo, Dync1h1, Dync1i1, Dync2h1, Dync2i1, Dync2li1, Dynll2, Dynlrb1, Dynlt1, Dyrk1a, Dyrk1b, Dyrk2, Dyrk3, Dysf, Dzip1, Dzip3, E130114P18Rik, E130116L18Rik, E2f1, E2f3, E2f4,
E2f6, E2f7, E2f8, E4f1, Eaf1, Eaf2, Ears2, Ebag9, Ebf4, Ecd, Ece1, Ece2, Ecel1, Echdc1, Echdc2, Ecpas, Eda, Eddm13, Edem1, Edem3, Edf1, Edil3, Edn3, Edrf1, Eef1a1,
Eef1akmt2, Eef1akmt3, Eef1akmt4, Eef1d, Eef2k, Eef2kmt, Eeig1, Eeig2, Efcab14, Efcab3, Efcab6, Efcc1, Efemp2, Efhd2, Efna1, Efna3, Efna5, Efnb2, Efnb3, Efr3a, Efr3b, Efs, Eftud2, Egfem1, Egfl7,
Egln1, Egln2, Egr1, Egr2, Egr3, Egr4, Ehbp1, Ehbp1l1, Ehd1, Ehd2, Ehd3, Ehd4, Ehmt1, Ehmt2, Ei24, Eid1, Eif1, Eif1a, Eif1ad, Eif2a, Eif2ak1, Eif2ak4, Eif2b1, Eif2b3, Eif3b,
Eif3i, Eif3j1, Eif3j2, Eif4a1, Eif4a2, Eif4e2, Eif4e3, Eif4enif1, Eif4g1, Eif4g2, Eif5, Eif5a, Elac2, Elapor1, Elapor2, Elavl4, Elf1, Elf2, Elf4, Elfn1, Elfn2, Elk1, Elk3, Elk4, Ell,
Elmo1, Elmo2, Elmod1, Elmod2, Elob, Elovl1, Elovl2, Elovl4, Elovl5, Elp1, Elp2, Elp5, Emc1, Emc10, Emc8, Emc9, Emg1, Emid1, Emilin2, Eml2, Eml3, Emp2, Enah, Endov, Eng,
Engase, Eno1, Eno2, Eno4, Enoph1, Enpp1, Enpp4, Entpd2, Entpd3, Entpd6, Entpd7, Entr1, Entrep1, Entrep3, Eogt, Ep300, Ep400, Epas1, Epb41l1, Epb41l3, Epb41l4b, Epb41l5, Epc1, Epg5, Epha1,
Epha2, Epha5, Epha6, Epha7, Epha8, Ephb2, Ephb3, Ephb4, Ephb6, Ephx2, Epm2a, Epm2aip1, Epn1, Epn2, Epo, Eprs1, Eps8, Erbb3, Erbin, Erc1, Ercc2, Ercc4, Ercc6l2, Erfe, Erg28,
Ergic1, Ergic3, Eri1, Eri2, Eri3, Erich2, Erlec1, Erlin1, Erlin2, Ermp1, Ero1a, Erp29, Esco1, Espn, Esr1, Esrp2, Esrra, Etf1, Etfa, Etl4, Etnk1, Ets1, Etv3, Etv4, Etv5,
Etv6, Eva1b, Eva1c, Evc2, Evi5l, Evpl, Exd1, Exd2, Exo1, Exoc2, Exoc7, Exoc8, Exog, Exosc1, Exosc3, Exosc4, Exosc7, Exosc8, Ext1, Extl2, Extl3, Eya1, Eya2, Eya3, Eya4,
Ezh2, Ezr, F2r, F3, Faah, Faap100, Faap20, Fabp5, Fads1, Fads2, Fads3, Fads6, Faf1, Faf2, Fahd1, Faim, Fam110b, Fam114a1, Fam114a2, Fam117b, Fam120a, Fam124a, Fam131a, Fam131b, Fam13b,
Fam13c, Fam149b, Fam161a, Fam162a, Fam163b, Fam168b, Fam169a, Fam171a2, Fam171b, Fam178b, Fam184a, Fam187b, Fam193a, Fam193b, Fam199x, Fam20b, Fam20c, Fam219b, Fam220a, Fam221b, Fam222a, Fam222b, Fam227b, Fam229b, Fam234a,
Fam234b, Fam241b, Fam3c, Fam50a, Fam53b, Fam53c, Fam78a, Fam89a, Fam8a1, Fam90a1b, Fam98c, Fanca, Fancc, Fance, Fank1, Far1, Farp1, Farp2, Fars2, Farsa, Farsb, Fastk, Fastkd3, Fastkd5, Fat4,
Fau, Faxc, Fbh1, Fblim1, Fbln5, Fbn1, Fbn2, Fbrs, Fbrsl1, Fbxl13, Fbxl17, Fbxl18, Fbxl19, Fbxl2, Fbxl3, Fbxl5, Fbxl7, Fbxl8, Fbxo10, Fbxo11, Fbxo2, Fbxo21, Fbxo22, Fbxo24, Fbxo27,
Fbxo28, Fbxo3, Fbxo30, Fbxo31, Fbxo32, Fbxo33, Fbxo34, Fbxo36, Fbxo39, Fbxo41, Fbxo43, Fbxo44, Fbxo46, Fbxo5, Fbxo6, Fbxo7, Fbxw11, Fbxw17, Fbxw2, Fbxw4, Fbxw5, Fbxw7, Fchsd2, Fcmr, Fdxacb1,
Fech, Fem1b, Fermt1, Fermt2, Ferry3, Fev, Fez1, Ffar1, Fgd1, Fgd4, Fgd5, Fgf10, Fgf12, Fgf13, Fgf18, Fgf2, Fgf22, Fgf4, Fgf5, Fgf8, Fgf9, Fgfr1, Fgfr1op2, Fgfr2, Fgfr3,
Fhad1, Fhdc1, Fhip1b, Fhip2a, Fhip2b, Fhl1, Fhl2, Fhl3, Fhl4, Fibcd1, Ficd, Figla, Fign, Fignl1, Filip1l, Fkbp1b, Fkbp3, Fkbp4, Fkbp5, Fkbp6, Fkbp8, Fkbp9, Fkrp, Flcn, Flg2,
Flii, Flna, Flnc, Flot1, Flot2, Flrt2, Flt1, Flvcr1, Flvcr2, Flywch2, Fmnl1, Fmr1, Fn1, Fnbp1, Fnbp1l, Fnbp4, Fndc1, Fndc3a, Fndc3b, Fndc3c1, Fndc4, Fndc5, Fnip2, Fnta, Fosl2,
Foxa1, Foxa3, Foxf1, Foxi3, Foxj1, Foxj2, Foxj3, Foxk1, Foxk2, Foxm1, Foxn2, Foxn3, Foxn4, Foxo1, Foxo3, Foxo6, Foxp1, Foxp2, Foxp4, Foxred1, Fpgs, Fpgt, Fra10ac1, Frat1, Frat2,
Frg2f1, Frmd4a, Frmd4b, Frmd5, Frmpd1, Frrs1l, Frs2, Frs3, Fry, Fscn1, Fsd1l, Fst, Fstl1, Fstl3, Fstl5, Fth1, Fubp1, Furin, Fus, Fut8, Fxyd6, Fxyd7, Fzd4, Fzd7, Fzr1,
G0s2, G2e3, G3bp2, G530012D18Rik, Gaa, Gab1, Gab2, Gabarapl2, Gabbr1, Gabpb1, Gabra1, Gabra2, Gabra4, Gabrb1, Gabrb3, Gabrd, Gabre, Gabrg3, Gadd45a, Gadd45g, Gak, Gal, Gal3st1, Galk1, Galk2,
Galns, Galnt10, Galnt13, Galnt16, Galnt18, Galnt2, Galnt4, Galnt6, Galnt9, Galr2, Galr3, Gamt, Ganab, Gar1, Garem2, Garin5a, Garnl3, Gart, Gas2, Gas2l1, Gas7, Gata1, Gata2, Gata3, Gata4,
Gatad2b, Gatc, Gatd1, Gatd3a, Gatm, Gba2, Gbe1, Gca, Gcat, Gcc2, Gcgr, Gchfr, Gclm, Gcn1, Gcnt1, Gda, Gdap1l1, Gde1, Gdf11, Gdf3, Gdf6, Gdf7, Gdf9, Gdi1, Gdnf,
Gdpd5, Gdpgp1, Gem, Gemin7, Gen1, Get1, Get4, Gfer, Gfod1, Gfpt1, Gfra2, Gfra3, Gfra4, Gga2, Gga3, Ggact, Ggh, Ggnbp1, Ggnbp2, Ggt7, Ggta1, Ghitm, Ghr, Gid4, Gin1,
Ginm1, Gins1, Gins4, Gipc1, Gipc2, Gipc3, Git1, Git2, Gja4, Gjb2, Gjb6, Gjc1, Gjd2, Gk, Gk5, Gkap1, Glb1l, Glcci1, Gldn, Gle1, Gli1, Gli2, Gli3, Glipr2, Glis2,
Glis3, Glmn, Glod4, Glp1r, Glrb, Glrx2, Glrx3, Gls, Gls2, Glt28d2, Gltp, Glul, Glyr1, Gm10190, Gm10300, Gm10306, Gm10308, Gm10447, Gm10762, Gm10840, Gm10941, Gm11149, Gm12185, Gm13090, Gm15217,
Gm1553, Gm20422, Gm20431, Gm20518, Gm20532, Gm20695, Gm21981, Gm21985, Gm21992, Gm266, Gm26620, Gm26938, Gm27021, Gm27029, Gm28036, Gm28042, Gm28051, Gm29394, Gm29427, Gm2974, Gm3164, Gm3336, Gm3411, Gm3625, Gm3667,
Gm37240, Gm3739, Gm37988, Gm42878, Gm43552, Gm49486, Gm5447, Gm5464, Gm5468, Gm5475, Gm5617, Gm6658, Gm7008, Gm8108, Gm8281, Gm9776, Gm9821, Gm9925, Gm9945, Gm9949, Gm9955, Gm9958, Gm9996, Gmcl1, Gmds,
Gmeb1, Gmeb2, Gmip, Gmnn, Gmppa, Gmppb, Gna12, Gna13, Gnai1, Gnai2, Gnao1, Gnaq, Gnas, Gnaz, Gnb1, Gnb1l, Gnb2, Gnb4, Gne, Gng10, Gng12, Gng13, Gng2, Gng4, Gng5,
Gng8, Gnl1, Gnl3, Gnl3l, Gnpat, Gnpda1, Gnpnat1, Gnptab, Gnptg, Golga1, Golga4, Golga5, Golga7b, Golm1, Golm2, Golph3, Golt1b, Gon7, Gorasp1, Gorasp2, Gosr2, Gpaa1, Gpalpp1, Gpank1, Gpat3,
Gpatch11, Gpatch2, Gpatch2l, Gpbp1, Gpbp1l1, Gpc1, Gpc3, Gpc5, Gpcpd1, Gpd2, Gphn, Gpi1, Gpn3, Gpr101, Gpr137, Gpr137c, Gpr139, Gpr153, Gpr155, Gpr156, Gpr160, Gpr176, Gpr19, Gpr3, Gpr37,
Gpr4, Gpr45, Gpr68, Gpr75, Gpr85, Gprc5b, Gprc5c, Gprin1, Gprin2, Gps1, Gps2, Gpsm1, Gpsm2, Gpx4, Gpx7, Gramd1a, Gramd1b, Gramd2a, Gramd2b, Gramd4, Grb10, Grb14, Grb2, Greb1l, Grem1,
Grem2, Grhl1, Grhpr, Gria2, Grid1, Grid2ip, Grik2, Grik4, Grik5, Grin1, Grin2a, Grin2b, Grin2c, Grina, Grip1, Grip2, Grk2, Grk3, Grk4, Grk6, Grm2, Grm8, Grsf1, Gscdt, Gsdme,
Gse1, Gsk3b, Gsn, Gss, Gstz1, Gtf2a1, Gtf2a2, Gtf2b, Gtf2e2, Gtf2h1, Gtf2h3, Gtf2h5, Gtf2i, Gtf2ird1, Gtf3a, Gtf3c1, Gtf3c4, Gtf3c5, Gtpbp2, Gtpbp6, Gucd1, Guf1, Guk1, Gusb, Gzf1,
H13, H1f0, H1f10, H2-T23, H2ab1, H2ac18, H2az1, H2az2, H2bc21, H2bc3, H3-3a, H3c2, Hacd1, Hace1, Hadh, Hadha, Hadhb, Hagh, Hand1, Hap1, Hapln4, Harbi1, Has3, Haspin, Haus1,
Haus2, Haus4, Haus8, Hbegf, Hbp1, Hccs, Hcfc2, Hcn3, Hcrtr1, Hdac1, Hdac11, Hdac4, Hdgf, Hdgfl2, Hdgfl3, Hdhd2, Hdhd5, Hdlbp, Heatr5a, Heatr6, Hebp1, Heca, Hectd1, Hectd2, Hectd4,
Hecw2, Hells, Helq, Helz, Henmt1, Herc2, Herc3, Herpud1, Hes1, Hes2, Hes5, Hes6, Hexa, Hexd, Hexim2, Hey2, Heyl, Hfm1, Hhex, Hhip, Hic1, Hic2, Hikeshi, Hinfp, Hint2,
Hip1, Hipk1, Hipk2, Hipk3, Hira, Hivep1, Hivep2, Hivep3, Hk2, Hlcs, Hlf, Hltf, Hlx, Hmces, Hmcn1, Hmcn2, Hmg20a, Hmg20b, Hmga1, Hmga2, Hmgb1, Hmgb3, Hmgcll1, Hmgcr, Hmgn1,
Hmgn2, Hmox2, Hmx1, Hmx2, Hnf1a, Hnrnpa0, Hnrnpa2b1, Hnrnpd, Hnrnpdl, Hnrnpf, Hnrnph1, Hnrnpk, Hnrnpl, Hnrnpll, Hnrnpm, Hnrnpr, Hnrnpu, Hnrnpul1, Homer1, Homer2, Homer3, Hook1, Hook3, Hormad1, Hoxa1,
Hoxa5, Hoxa6, Hoxc8, Hoxc9, Hoxd1, Hoxd10, Hoxd13, Hoxd3, Hp1bp3, Hpca, Hpf1, Hpgd, Hps1, Hps3, Hps4, Hps5, Hpse, Hrh1, Hrh3, Hrk, Hs1bp3, Hs2st1, Hs3st6, Hs6st3, Hsd17b12,
Hsd17b8, Hsf1, Hsf2, Hsf4, Hsf5, Hsp90aa1, Hsp90ab1, Hsp90b1, Hspa12b, Hspa1l, Hspa4l, Hspa8, Hspa9, Hspbap1, Hspg2, Htatip2, Htatsf1, Htr1b, Htr1d, Htr4, Htr6, Htr7, Htra2, Hunk, Hus1,
Huwe1, Hyal2, Hycc1, Hycc2, Hyls1, Hyou1, Iba57, Ica1, Ica1l, Icam5, Ice1, Ice2, Idh1, Ids, Idua, Ier3ip1, Iffo1, Iffo2, Ifitm10, Ifnar1, Ifnar2, Ifngr1, Ifngr2, Ifrd1, Ifrd2,
Ift140, Ift25, Ift46, Ift52, Ift54, Ift57, Ift80, Igdcc4, Igf1r, Igf2, Igf2bp1, Igf2bp2, Igf2bp3, Igfbp3, Igfbp4, Igkv6-20, Iglon5, Igsf8, Igsf9b, Ihh, Ikbip, Ikbkb, Ikzf2, Ikzf3, Il10rb,
Il13ra1, Il17rb, Il1r1, Il1rap, Il1rapl2, Il20ra, Il3ra, Il4ra, Il6ra, Il6st, Ildr2, Ilf3, Ilk, Ilkap, Immp2l, Immt, Impa1, Impdh1, Inca1, Incenp, Inf2, Ing2, Ing3, Ing5, Inha,
Inhca, Inka1, Inka2, Ino80, Ino80d, Inpp4a, Inpp4b, Inpp5e, Inpp5k, Inppl1, Insc, Insl6, Insm1, Insyn1, Insyn2a, Ints11, Ints12, Ints13, Ints3, Ints5, Ints6, Intu, Ip6k1, Ip6k2, Ipmk,
Ipo13, Ipo4, Ipo5, Ipo7, Ipo9, Ipp, Ippk, Iqank1, Iqcb1, Iqce, Iqcg, Iqch, Iqgap2, Iqgap3, Iqsec1, Iqsec2, Iqsec3, Irak1, Irak2, Irak3, Irak4, Irf1, Irf2, Irf2bp1, Irf2bp2,
Irf5, Irf6, Irf8, Irs2, Irx2, Iscu, Ism1, Ism2, Isoc1, Isy1, Itga11, Itga2b, Itga5, Itga8, Itgav, Itgb1bp1, Itgb3, Itgb3bp, Itgb4, Itm2b, Itpk1, Itpr2, Itpr3, Itprid2, Itprip,
Itsn1, Itsn2, Ivns1abp, Izumo4, Jade1, Jade2, Jag1, Jak1, Jak2, Jak3, Jakmip3, Jarid2, Jdp2, Jhy, Jkamp, Jmjd1c, Jmjd4, Jmjd6, Jmjd7, Jph1, Jph3, Jpt1, Jpt2, Jup, Kalrn,
Kank2, Kansl1, Kansl1l, Kansl3, Kars1, Kat2a, Kat6a, Kat6b, Kat7, Katna1, Katnal1, Katnbl1, Katnip, Kbtbd11, Kbtbd2, Kbtbd8, Kcmf1, Kcna2, Kcna3, Kcna4, Kcnab2, Kcnb1, Kcnc1, Kcnc2, Kcnc4,
Kcnd2, Kcnd3, Kcng2, Kcng3, Kcnh1, Kcnh2, Kcnh4, Kcnh6, Kcnh7, Kcnip1, Kcnip2, Kcnip4, Kcnj10, Kcnj11, Kcnj12, Kcnj4, Kcnk12, Kcnk2, Kcnk5, Kcnk9, Kcnma1, Kcnn1, Kcnn2, Kcnq1, Kcnq2,
Kcnq3, Kcnq4, Kcnq5, Kcns1, Kcns3, Kcnt1, Kcp, Kctd10, Kctd12, Kctd13, Kctd15, Kctd19, Kctd2, Kctd20, Kctd21, Kctd3, Kctd6, Kctd9, Kdelr1, Kdelr3, Kdg4, Kdm1a, Kdm2b, Kdm3a, Kdm4c,
Kdm4d, Kdm5a, Kdm7a, Keap1, Khdc4, Khdrbs1, Khdrbs2, Khdrbs3, Khk, Khnyn, Kiaa0100, Kiaa1522, Kif11, Kif12, Kif13a, Kif16b, Kif17, Kif19a, Kif1a, Kif1b, Kif1c, Kif20a, Kif20b, Kif23, Kif24,
Kif26b, Kif3a, Kif3b, Kif3c, Kif7, Kifc1, Kifc2, Kifc3, Kin, Kirrel1, Kirrel3, Kiss1r, Kiz, Kl, Klc1, Klc2, Klc3, Klf10, Klf11, Klf13, Klf16, Klf3, Klf4, Klf7, Klf9,
Klhdc1, Klhdc10, Klhdc4, Klhdc8b, Klhl10, Klhl11, Klhl12, Klhl15, Klhl17, Klhl22, Klhl25, Klhl26, Klhl29, Klhl32, Klhl35, Klhl36, Klhl7, Klk14, Kmt2b, Kmt2d, Kmt2e, Kmt5a, Kmt5b, Kmt5c, Kndc1,
Knop1, Knstrn, Kntc1, Kpna1, Kpna2, Kpna4, Kpnb1, Krabd3, Kras, Krcc1, Kremen1, Kri1, Krit1, Krt7, Krt82, Krtcap3, Ksr1, Ksr2, Ktn1, Kxd1, L1cam, L2hgdh, L3hypdh, L3mbtl1, L3mbtl2,
L3mbtl3, L3mbtl4, Lacc1, Lag3, Lage3, Lama1, Lamb2, Lamc2, Lamp5, Lamtor1, Lamtor2, Lancl1, Lap3, Large2, Larp7, Lats1, Lax1, Lbr, Lbx1, Lca5l, Lcor, Lcorl, Lcp1, Ldb1, Ldha,
Ldlrad4, Lefty1, Leg1, Lekr1, Lemd1, Lemd2, Lemd3, Leng8, Leprot, Letmd1, Lfng, Lgals3, Lgals8, Lgalsl, Lgi3, Lgr5, Lgr6, Lhcgr, Lhfpl2, Lhfpl3, Lhfpl5, Lhfpl6, Lhx2, Lhx3, Lhx4,
Lhx6, Lhx9, Lias, Liat1, Lif, Lifr, Lig1, Lig4, Lima1, Limch1, Limd1, Limd2, Limk1, Limk2, Lin54, Lin7b, Lin9, Lingo1, Lingo2, Lingo3, Lins1, Lipe, Litaf, Llgl1, Llgl2,
Lman1, Lman2l, Lmbr1, Lmbr1l, Lmbrd1, Lmf1, Lmln, Lmna, Lmnb2, Lmo2, Lmo4, Lmo7, Lmtk2, Lmtk3, Lmx1a, Lnpep, Lnpk, Lnx2, Lonp1, Lonp2, Lonrf3, Loxl4, Lpar1, Lpar3, Lpcat1,
Lpcat2, Lpcat3, Lpcat4, Lpgat1, Lpin2, Lpp, Lrba, Lrch3, Lrch4, Lrfn1, Lrfn3, Lrfn4, Lrfn5, Lrig2, Lrmda, Lrp1, Lrp11, Lrp12, Lrp2, Lrp6, Lrp8, Lrpprc, Lrrc1, Lrrc14, Lrrc20,
Lrrc24, Lrrc3, Lrrc36, Lrrc4, Lrrc41, Lrrc42, Lrrc4b, Lrrc51, Lrrc56, Lrrc57, Lrrc59, Lrrc63, Lrrc7, Lrrc73, Lrrc75a, Lrrc8b, Lrrc8c, Lrrc8d, Lrrcc1, Lrrfip1, Lrrfip2, Lrriq3, Lrrk2, Lrrn2, Lrsam1,
Lsamp, Lsm1, Lsm11, Lsm12, Lsm2, Lsm3, Lsm4, Lsm5, Lsm7, Lsp1, Lss, Ltbp4, Ltbr, Ltv1, Luc7l, Luc7l2, Luc7l3, Luzp1, Ly6h, Ly75, Lyar, Lypd1, Lypd6, Lypd6b, Lypla1,
Lypla2, Lyplal1, Lyrm1, Lyrm2, Lyrm4, Lyrm9, Lyset, Lysmd2, Lysmd3, Lyzl4, Lzic, Lztfl1, Lzts1, Lzts2, Lzts3, Macf1, Maco1, Macrod2, Macroh2a1, Mad2l2, Madd, Maea, Maf, Maf1, Maff,
Mafk, Magi1, Magi2, Magi3, Maip1, Mal, Mal2, Maml1, Mamld1, Man1a, Man1a2, Man1b1, Man1c1, Man2a2, Man2b2, Manba, Manbal, Maneal, Manf, Map1a, Map1lc3a, Map1lc3b, Map2, Map2k2, Map2k3,
Map2k4, Map2k5, Map2k7, Map3k1, Map3k10, Map3k11, Map3k12, Map3k15, Map3k20, Map3k3, Map3k4, Map3k5, Map3k7, Map4, Map4k2, Map4k3, Map4k4, Map4k5, Map6, Map6d1, Map7, Map7d1, Mapk1, Mapk11, Mapk14,
Mapk1ip1, Mapk3, Mapk4, Mapk6, Mapk7, Mapk8, Mapk8ip1, Mapk8ip2, Mapk8ip3, Mapk9, Mapkap1, Mapkapk5, Mapkbp1, Mapre1, Mapre2, Mapre3, Mapt, Marchf10, Marchf11, Marchf2, Marchf5, Marchf6, Marchf7, Marchf8, Marchf9,
Mark1, Mark2, Mark4, Mars1, Marveld1, Maskbp3, Mast1, Mast2, Mast3, Mast4, Mastl, Mat2a, Mat2b, Matcap1, Matk, Matr3, Mau2, Mb21d2, Mbd5, Mblac2, Mbnl1, Mbnl3, Mboat1, Mboat2, Mboat7,
Mbp, Mbtd1, Mcam, Mcc, Mccc2, Mcf2l, Mcfd2, Mcidas, Mcl1, Mcm6, Mcoln1, Mcoln3, Mcph1, Mcrip1, Mctp1, Mcu, Mcub, Mdc1, Mdfi, Mdfic, Mdga1, Mdga2, Mdk, Mdm2, Mdn1,
Me2, Me3, Mea1, Meaf6, Mecom, Med1, Med12, Med12l, Med13, Med13l, Med16, Med17, Med21, Med22, Med25, Med26, Med28, Med29, Med30, Med4, Med7, Med8, Mef2a, Mef2c, Mef2d,
Megf11, Mei1, Meiob, Meioc, Meiosin, Meis1, Meis3, Memo1, Men1, Mertk, Mesd, Metap1, Metap1d, Metrn, Metrnl, Mettl1, Mettl13, Mettl17, Mettl2, Mettl21a, Mettl22, Mettl23, Mettl25, Mettl25b, Mettl27,
Mettl6, Mettl8, Mex3a, Mex3b, Mex3c, Mex3d, Mfap2, Mfap3, Mfap3l, Mff, Mfn1, Mfn2, Mfng, Mfsd11, Mfsd2a, Mgarp, Mgat1, Mgat5b, Mgll, Mgme1, Mgst3, Mia2, Mia3, Mib1, Mical2,
Micall1, Micall2, Micu2, Mid1ip1, Midn, Mief1, Mien1, Mier1, Mier2, Mier3, Mif4gd, Miga1, Mims1, Mindy3, Mink1, Mios, Mipol1, Mis12, Mis18a, Misp3, Mitf, Mix23, Mixl1, Mki67, Mkks
